Organism: Mus musculus
Source: miEAA, miRTarBase mature

microRNAs (1):
mmu-miR-590-3p

microRNA set: Pip4k2a
